Factor: sta-1 (Signal transducer and activator of transcription 1)
Species: Caenorhabditis elegans
Database: GTRD 18.06
Method: at least one ChIP-seq meta-cluster of the factor in the promoter, -1000 to +100 bp from the transcription start site

Bound genes (516):
F17C11.12, 21ur-8209, C55B6.1, tra-1, mlc-2, 21ur-7910, clc-25, egg-5, srz-55, T28B11.15, W04D2.7, ZK484.11, rpl-10a, 21ur-7722, adh-1, cbp-3, srh-35, nsph-2, 21ur-14738, 21ur-6078, T04C12.29, 21ur-865, sls-2.2, ced-7, C16C8.t2,
fkb-2, plin-1, WBGene00019359, bbln-1, W04D2.14, 21ur-5354, Y56A3A.37, K02F3.15, 21ur-14454, 21ur-9318, col-63, K02B9.7, pck-2, C55H1.1, ttr-36, rpl-35, R02D5.21, nhr-252, mfsd-8.1, 21ur-7280, R02E12.9, ins-39, Y75B8A.28, C09B7.2, 21ur-11705,
saeg-1, T04C12.18, C35C5.10, VZK822L.2, Y55F3BR.6, sls-2.15, C08B6.10, dao-4, coq-1, F18A11.11, fbxc-29, F35G2.16, C52E2.2, paqr-1, srz-82, 21ur-12138, pcp-1, ugt-50, misc-1, magu-2, trap-2, W02G9.4, clec-85, snf-10, 21ur-12455,
T25D3.8, 21ur-9277, pmp-1, C51E3.10, B0379.13, F48C11.6, 21ur-2031, cysl-2, acp-5, zip-2, dmsr-16, mvb-12, T04C12.27, T02E1.2, 21ur-13, cest-10, 21ur-10411, ccch-1, ttr-41, F10C1.14, F59G1.11, egl-38, C17C3.23, T21D12.7, 21ur-6072,
thn-1, 21ur-8482, hrg-11.2, vha-3, dct-18, 21ur-9221, ZK673.2, vha-13, nhr-121, T20B12.12, W09C5.15, F26F12.11, 21ur-13467, tmed-12, 21ur-6650, zip-12, 21ur-13163, 21ur-12852, cup-14, sem-5, 21ur-6356, pcp-3, acl-8, sprr-2, B0495.11,
C34B4.2, C18A11.13, F18A11.8, F35C5.1, T04C12.16, 21ur-81, C05D12.3, 21ur-7288, C17H12.2, C08D8.6, Y24D9A.7, fbxa-80, M01E5.t1, 21ur-15452, prk-2, T19A5.11, C25F6.30, 21ur-13795, 21ur-2722, 21ur-11543, fbxa-35, pccb-1, deb-1, B0252.5, Y74C9A.6,
C32D5.11, blmp-1, clik-1, gst-42, F09C8.2, gnrr-4, Y24D9A.9, srv-1, zip-5, ZC373.5, Y75B8A.23, Y37E3.20, mob-2, lys-6, T08D2.2, dod-24, sls-2.14, 21ur-4564, T21B6.6, elo-5, C32E12.4, K03H9.8, 21ur-3796, mir-54, 21ur-4752,
mir-60, 21ur-12950, act-1, F38B7.15, Y39B6A.43, 21ur-3159, K08D8.5, C44B7.17, T19C3.11, 21ur-11083, T04C12.28, clec-186, tub-2, M03F4.4, shpk-1, T28B11.21, Y66H1A.9, 21ur-9242, sma-10, linc-107, nrfl-1, Y24D9A.10, 21ur-15491, C16D9.11, C12C8.t3,
sqv-3, C01B7.9, sls-2.8, T16G1.7, gtnt-28, rpl-7A, M176.9, clec-41, F59G1.12, W05H9.3, Y47D3A.1, sars-1, T23F11.12, Y38F2AL.10, sls-2.4, fbxa-59, F59G1.4, C01B7.10, Y75B8A.49, Y95B8A.6, C39H7.4, W07A12.8, mes-3, set-21, nhr-132,
W06H8.16, kin-4, olrn-1, 21ur-12452, W05H7.1, W05B2.8, etr-1, C16C8.t1, gldr-2, nspc-17, C17H12.37, K07C5.13, hsp-1, M02H5.8, F16A11.1, F58G1.11, F13B12.3, tag-96, mfsd-10, Y71G12B.44, sec-61.G, angl-1, ZK265.11, vha-8, lgmn-1,
haf-9, lec-6, T28B11.9, bbs-8, B0432.10, mir-53, T09F3.6, F32D8.13, crh-2, 21ur-1301, cua-1, pkc-2, dod-3, C31H2.13, 21ur-6912, 21ur-8451, F46H5.3, 21ur-8477, F22F7.7, sup-6, ZK994.7, 21ur-5251, Y38F2AL.12, nhr-35, W01H2.11,
lin-28, Y57A10A.14, serp-1.1, tmed-4, 21ur-8099, pap-1, pfkb-1.1, F54E2.1, T04C12.8, rpr-1, F58A4.16, K08H2.10, F55C5.12, 21ur-12496, 21ur-2469, F18A11.10, 21ur-1242, cyn-5, 21ur-12242, nhr-31, Y54G2A.49, W04D12.1, pept-1, lin-4, sls-2.1,
C51F7.4, R12B2.6, 21ur-15000, ugt-39, Y54G2A.68, R02D5.22, 21ur-3250, irg-8, T26A5.10, W01A8.2, 21ur-5873, T05H4.16, Y71F9AL.19, 21ur-6860, ZK1290.22, R02D5.23, T27A8.8, B0280.2, F53C11.1, 21ur-4971, bath-44, 21ur-14513, pola-1, Y53G8AL.3, Y32F6B.5,
21ur-3210, vms-1, slc-17.5, cbl-1, fbxa-19, F59G1.10, mlc-1, W01H2.7, nhx-2, sqst-3, Y71F9AL.9, K07C10.2, zip-11, T07D3.9, lfi-1, H01A20.4, 21ur-13331, W03B1.5, tre-3, sdpn-1, F09A5.11, 21ur-5791, F01G12.11, B0252.1, kola-4,
F01D5.14, K02H8.6, ZK897.10, dlk-1, mir-56, C41G11.19, F29C4.9, Y75B8A.41, F07C6.5, 21ur-13371, unc-97, cld-1, Y60A3A.8, C12D12.1, srz-37, dlc-1, clec-170, C12C8.t5, ZK994.t2, C51F7.3, 21ur-12911, sphk-1, F23C8.14, 21ur-6614, C10F3.15,
ifc-2, H20J18.2, hpo-29, clec-140, linc-69, sls-2.9, Y17D7B.4, R12E2.18, ckc-1, Y71G12B.37, tim-1, spc-1, C40H1.7, pmp-5, sucl-2, dod-21, nhr-247, sfxn-1.5, T27E4.14, K07C10.6, daf-3, T28B11.23, 21ur-5959, ZC328.3, cox-6C,
gck-1, F38B7.16, vrp-1, C53B7.3, 21ur-8108, C36E6.11, 21ur-14826, rpl-3, 21ur-13256, vha-1, K11C4.12, F32B5.6, gpx-7, T26H2.15, T28H10.2, nhr-253, spp-8, Y48G1A.7, pqn-27, act-2, sym-4, act-5, T28C6.8, C47E12.2, egrh-2,
Y46E12A.2, 21ur-14765, 21ur-12422, hrg-1, F21D5.3, Y54G2A.28, drd-1, grld-1, gpcp-2, R04A9.t1, K09C4.1, ile-2, lys-8, F59B2.3, Y38F2AL.8, aex-4, T21B6.3, nhr-64, act-3, mir-55, C08E8.12, srz-62, F41G4.11, sucl-1, C09G9.1,
math-22, C08D8.3, tos-1, 21ur-4887, lsy-12, ttr-45, C12C8.5, D1053.2, adbp-2, fbxa-57, W09D10.5, ceeh-1, 21ur-5252, ZK593.2, D1054.18, C16D9.10, got-1.2, F10D2.10, oatr-1, 21ur-7851, C16D9.13, T24C12.3, slc-25A18.1, abhd-3.2, scav-6,
imp-3, ets-4, dhc-3, F40F12.9, lep-2, let-2, his-37, kri-1, 21ur-14151, C17C3.22, ifb-2, F42H10.6, K11D5.2, arrd-3, folt-2, 21ur-13424, pgp-1, pmt-1, Y37E3.29, pqn-94, H41C03.3, acl-7, T19E7.22, nduf-2.2, F13B12.13,
par-1, T04C12.23, W02A2.9, fbxb-58, C55B6.6, 21ur-11557, T23F11.8, 21ur-12748, F49C5.t3, Y46E12A.5, T28B11.2, 21ur-2132, nhr-208, C31H2.6, ZC250.9, B0507.3
